Organism: Rattus norvegicus
Source: Rat Genome Database disease ontology annotations
Evidence codes: ISO sequence orthology

Genes annotated directly (1):
- Wdr81 (WD repeat domain 81): ISO from ClinVar PMID:25741868

Further genes annotated to more specific terms (3):
- Cep55 (centrosomal protein 55)
- Nde1 (nudE neurodevelopment protein 1)
- Flvcr2 (FLVCR choline and putative heme transporter 2)

Disease: hydranencephaly
A congenital condition where the greater portions of the cerebral hemispheres and CORPUS STRIATUM are replaced by CSF and glial tissue. The meninges and the skull are well formed, which is consistent with earlier normal embryogenesis of the telencephalon. Bilateral occlusions of the internal carotid arteries in utero is a potential mechanism. Clinical features include intact brainstem reflexes without evidence of higher cortical activity. (Menkes, Textbook of Child Neurology, 5th ed, p307)
Identifier: DOID:4626
Synonyms: Cerebral Hemispheres, Absence, Congenital; Congenital Absence of Cerebral Hemispheres; Hemihydranencephaly; Hydranencephaly with Proliferative Vasculopathy
Parent terms: is a anencephaly
Child terms with annotated genes: multinucleated neurons, anhydramnios, renal dysplasia, cerebellar hypoplasia and hydranencephaly (1); proliferative vasculopathy and hydranencephaly-hydrocephaly syndrome (1); Microhydranencephaly (1)
